# novo

Organism: Homo sapiens
Source: Harmonizome dataset GeneRIF Biological Term Annotations
Set type: biological term
Association: gene-biological term associations from literature-supported statements describing functions of genes
Measurement: association by literature curation

Genes (485):
KIF17 GNA12 MAP2K1 CX3CR1 FMR1 TCOF1 ALS2CL DNMT3B MLXIPL CACNB4 NR5A1 COX7B ABCB1 KCNQ2 BIRC3 SYNGAP1 CDH1 LGALS3 DNM2 SREBF1 FHL1 SLC4A1 KCNH5 HMBS CNTNAP2
PAX9 DNMT3L KANSL1 FOXG1 VCL ACACA NEU3 CEACAM1 PDE4D IL3 MVP NLRC4 LYN IGF2 CYP21A2 IL2 STK11 SETBP1 FN1 CD28 MCL1 AKT3 ACKR2 SOX11 GLRA1
HNF1B HGF GRIN2A RNF2 NFS1 MT-TS1 MTHFD1 KIT KAT6B IKBKG IL2RG SGCE BCL2 IGF1 SPAST TMIE MUC5AC FGF3 FLG NLRP3 CD68 C5AR1 XRCC3 ABCA1 NCAM1
AVEN PEX19 PRKCB ABL1 CDX2 MT-ND1 SGSH RANBP2 TNXB CERS6 PRKCG EDN1 SRCAP HRAS BDNF EZH2 YARS1 TCF3 P2RY2 HOXC13 ARID1B ZNF274 FLT1 GPC3 BRCA2
MT-TL1 CD44 IDH2 AR GSTT1 TNNT2 ACVRL1 ALPL PRPF8 FOXC2 EIF4G1 MYH7 DSPP FUT3 CEBPA PIK3CA ATXN2 FLT3 CCL20 EGR1 VHL SERPINA6 MAPK1 APC LRP1
MET FMO3 MUC2 HK2 IL16 CYP2A6 PAX2 GNB4 TIMP4 IL4 HCN1 CCN2 ACTA2 CLCN4 SHMT2 GH1 ITPKB BIRC5 ISCU SERPINC1 MACROD2 MALT1 ARX HBA2 NTRK2
CBX3 CBL PWAR4 PCNA SETD5 TPM3 KRT14 ETV6 CFTR CASP9 ABCC9 CASK CSF3R CDKN2A CT45A2 DNMT1 MIR122 ALK KATNAL2 SHANK3 GBA1 MTHFR ACTB GATA6 ZBTB17
MYO5B NR3C2 NF2 FGFR3 MIR181B1 ITGAV ALOX5 KRT18 CHRNB2 CHRNA4 CTNNB1 CHD2 KCNJ2 CACNA1S MEF2C MMP8 KLRK1 KPNA1 MIR181B2 TUBB4A DLL1 SCN2A FGF4 TSC2 COL6A2
HLA-DRB1 SGMS1 KCNB1 PTPRR GPLD1 TGFB2 OLR1 DMD IL13 ERBB2 NUP98 ANG COL6A1 MIR135B TRIM28 U2AF1 TOP3A DEFA1 ARTN NOTCH1 ABCD1 G6PD ABCA4 EFNB1 GCHFR
TNF TNC SCN11A BCL2L10 SLC35A2 MIEF2 MYC PPARG MTOR SGMS2 SLC6A3 FASN KCNC1 SRPX LIF SPTAN1 ITPR2 DPP6 TWNK RUNX1 GLA MLH1 USP33 SLC6A8 FLNA
GSTO2 DISP1 BCL2L1 KMT2A TET2 IL24 GATA4 PORCN ACTG1 ZNF214 PDX1 TLN1 FOXL1 OCRL PSEN1 CYP2D6 DNMT3A CHRNA7 KLF11 CXCL12 COL4A3 AKT1 SNCA SHOX LMNA
NAMPT ERCC1 CD1D IMPDH1 THBS1 NLGN4X PCDH10 RB1 CCND2 WFS1 CDH3 STAT6 BCR PIK3CG RASSF1 PLSCR3 PFKFB2 CASR GJB2 TP53INP1 CYBB MAP2K2 MAPK8 ATM ACE
ATP1A2 KCNT1 PAX6 ODC1 WASF2 NR1H2 CASP8 CENPA IDO1 IGF1R MN1 BEST1 MFN2 BRAF SAR1A NADK2 PRKAA2 SERPING1 ATR PHOX2B SHANK2 MT-ND3 JAK2 PPP1R15A TERT
ZNF652 RNR2 DSP KCND2 MIR20A HOXA13 GLI2 MIF TUBA1A GRIN1 PTPN11 BRCA1 KRAS CCNB1 GLTP TARDBP PRODH DNM1 CD163 F2R SCD NF1 TGFBR2 PLIN1 SMAD4
INS IL1B FHIT NKX2-1 SEPTIN9 REN SCN4A CYP17A1 CSF1R CHD8 SOX10 HOXA@ IL1RN AGT CHEK1 CDK6 SCN8A DAPK1 KRT5 H2AX TNNI3K CCL19 WT1 STX16 PROM1
ANGPT1 NME4 APOB GNAS NQO1 IDH1 JAG1 PTGS2 MECP2 ATP1A3 CCL2 SCN9A WRN ZFHX4 ROR2 CASP6 KLK1 CAV1 AFF3 PRDM9 SCN1A AHDC1 APP KCNH1 STAR
NPM1 EGFR MAPK3 PTEN SHMT1 NOS3 PHF6 SNTG2 TNFAIP3 NDNF CREBBP KCNJ8 NLGN3 MBD5 NBEA TNFRSF11A EIF2AK2 FOXO1 SERPINE1 GLI1 H3C1 F11R EIF4E CDKL5 NDP
BMI1 POU5F1 XIAP TGFB1 NRG1 CD55 TPM2 SPHK1 MNX1 ITGB6 LILRA2 FUS GRIN2B TRPC1 TERC HBB NRAS KRT8 TOR1A CTCF NIPA1 CLU HSP90AA1 TPCN2 CHD7
MGMT UPK3A ELN CASP1 TP53 SMN1 KLK6 SLC1A5 ARHGEF5 ATF6 PKP2 AKT2 BRF1 COL6A3 SLC27A1 FOXL2 CACNA1A APOC3 CXCL8 GCH1 ABCB6 SAR1B NEWENTRY HOXB4 MUC1
IAPP STXBP1 SELENOH STRA13 IL15 WDR45 ZNF480 BCCIP PIM1 AUTS2
